MP_ABNORMAL_BRAIN_CHOLESTEROL_LEVEL
Mus musculus, MSigDB 2026.2.Mm, Mammalian Phenotype Ontology

aberrant amount in the brain of the principal sterol of vertebrates and the precursor of many steroids, including bile acids and steroid hormones; it is a component of the plasma membrane lipid bilayer and of plasma lipoproteins and can be found in all animal tissues

Exact source: MP:0012779

Members (10):
Apoe, Dhcr7, Fuca1, Hfe, Mbp, Mecp2, Npc1, Sc5d, Slc9a6, Srebf2
